# C-C motif chemokine 21 receptor activity

Organism: Mus musculus
Source: Gene Ontology annotations
Aspect: molecular function
Evidence codes: IEA electronic annotation; ISO sequence orthology

Combining with the C-C motif chemokine 21 (CCL21) and transmitting the signal from one side of the membrane to the other to initiate a change in cell activity.

Genes annotated directly (1):
- Ccr7 (C-C motif chemokine receptor 7): enables, IEA; ISO

Identifier: GO:0038121
Parent terms: is a C-C chemokine receptor activity
